Disease: cone-rod dystrophy 18
Species: Xenopus laevis
Database: Alliance of Genome Resources disease annotations
Description: A cone-rod dystrophy that has material basis in homozygous mutation in the RAB28 gene on chromosome 4p15.
Identifier: DOID:0111024
Synonyms: CORD18; RAB28-RELATED DISORDERS
Parent terms: is a cone-rod dystrophy
Evidence codes: IEA electronic annotation

Associated genes (2):
- rab28.L (RAB28, member RAS oncogene family L homeolog): implicated via orthology, IEA based on RAB28 (Hsa)
- rab28.S (RAB28, member RAS oncogene family S homeolog): implicated via orthology, IEA based on RAB28 (Hsa)
